PMC10835843__F8
Homo sapiens, Harmonizome dataset PFOCR Pathway Figure Associations 2024

Expression heat map of related genes and metabolites in phenylpropane biosynthesis, ascorbic acid, succinic acid and glutamic acid metabolic pathway (Pathway Figure Optical Character Recognition, )

Study: PMC10835843
Link: https://pfocr.wikipathways.org/figures/PMC10835843__F8.html
Set type: pathway
Association: protein-pathway associations extracted from figures in published literature
Measurement: association by literature curation

Genes (9):
- COMT (catechol-O-methyltransferase)
- CS (citrate synthase)
- GLS (glutaminase)
- GSS (glutathione synthetase)
- HK2 (hexokinase 2)
- MNT (MAX network transcriptional repressor)
- OGDH (oxoglutarate dehydrogenase)
- RP1 (RP1 axonemal microtubule associated)
- RP2 (RP2 activator of ARL3 GTPase)
